Organism: Homo sapiens
Source: miEAA, miRPathDB GO Biological process mature

microRNAs (7):
- hsa-miR-130a-3p
- hsa-miR-155-5p
- hsa-miR-301a-3p
- hsa-miR-301b-3p
- hsa-miR-3666
- hsa-miR-4295
- hsa-miR-454-3p

microRNA set: peroxisome organization
